Structure: embryo (part 1 of 14)
Species: Mus musculus
Database: Alliance of Genome Resources curated wild-type expression
Identifier: EMAPA:16039
Parent terms: part of mouse; part of conceptus
Child terms with annotated genes: inner cell mass (905); epiblast (183); body cavity or lining (927); embryo endoderm (455); embryo ectoderm (9608); embryo mesoderm (699); primitive streak (356); organ system (15380); branchial arch (1549); tail bud (85); epithelium (5537); mesendoderm (34); connective tissue (2614); organ (14810); embryo mesenchyme (4473); body region (13315)
Aspect: anatomical structure
Further genes annotated only to more specific terms: 9537

Genes expressed here (6186):
- Adck2: (TS20, knock-in reporter) PMID:24194600
- Dlx6: (TS25, RT-PCR) PMID:12112878; (TS20, RNA in situ) PMID:7907794; 4 more
- Dusp6: (TS15, northern) PMID:12128234; (TS17, northern) PMID:12128234; 1 more
- Gna12 (guanine nucleotide binding protein, alpha 12): (TS17, RT-PCR) PMID:41666193; (TS13, RNA in situ) PMID:8999798; 4 more
- Elavl1: (TS18, northern) PMID:9763509; (TS23, northern) PMID:9763509; 3 more
- Tnfrsf12a (tumor necrosis factor receptor superfamily, member 12a): (TS25, northern) PMID:10551889; (TS19, northern) PMID:10551889; 2 more
- Fkbp3: (TS18, northern) PMID:15908283; (TS23, northern) PMID:15908283; 3 more
- Tmpo: (TS23, RT-PCR)
- Itln1: (TS22, immunohistochemistry) PMID:15222482; (TS25, RT-PCR) PMID:15222482; 3 more
- Tmem68: (TS11, RNA in situ) PMID:18973680; (TS13, RNA in situ) PMID:18973680
- Trim37: (TS17, RNA in situ) PMID:11578880; (TS15, RNA in situ) PMID:11578880
- Slc14a1 (solute carrier family 14 (urea transporter), member 1): (TS23, RNA in situ) PMID:21267068
- Cd27 (CD27 antigen): (TS23, RT-PCR)
- Pknox2: (TS17, immunohistochemistry) PMID:12412021; (TS17, western) PMID:12412021; 13 more
- Ctla2b: (TS13, northern) PMID:11829493; (TS15, northern) PMID:11829493
- Fancl: (TS17, RT-PCR) PMID:12417526
- Tspear: (TS20, RT-PCR) PMID:12466854; (TS15, RT-PCR) PMID:12466854
- Slc6a9: (TS23, RT-PCR); (TS15, RNase protection) PMID:7891186; 8 more
- Per2: (TS24, RT-PCR) PMID:20352049; (TS23, RT-PCR) PMID:20352049; 6 more
- Taf11: (TS15, RT-PCR) PMID:27026076
- Mylk: (TS20, western) PMID:7493932; (TS12, western) PMID:7493932
- Aff4: (TS15, northern) PMID:16024815; (TS17, northern) PMID:16024815; 13 more
- Rdh11: (TS22, RT-PCR) PMID:24733397
- Uaca: (TS23, northern) PMID:12761289; (TS25, northern) PMID:12761289; 2 more
- Apoa1: (TS18, RT-PCR) PMID:15265030; (TS15, RT-PCR) PMID:17222401; 6 more
- Pdia6: (TS17, northern) PMID:16847323; (TS17, western) PMID:16847323
- Pias1 (protein inhibitor of activated STAT 1): (TS19, RNA in situ) PMID:21931855; (TS23, RT-PCR) PMID:10854042; 11 more
- B3gnt4: (TS15, RNA in situ) PMID:20178780; (TS15, RT-PCR) PMID:20178780
- Haus6: (TS13, RNA in situ) PMID:18973680; (TS11, RNA in situ) PMID:18973680
- Dnaja4: (TS20, knock-in reporter) PMID:24194600
- Firre: (TS22, RNA in situ) PMID:24463464
- Kirrel3os: (TS23, RNA in situ) PMID:21267068
- Uqcrc1: (TS15, western) PMID:28173120
- Gpi1: (TS22, RNA in situ) PMID:17626619
- Ercc3: (TS23, RNA in situ) PMID:7805288; (TS18, northern) PMID:7805288; 3 more
- Cpeb3: (TS13, RNA in situ) PMID:22008794
- Crim1: (TS21, northern) PMID:10642437; (TS13, RT-PCR) PMID:17106887; 5 more
- Ephb2: (TS17, western) PMID:8134103; (TS12, RNA in situ) PMID:7947319; 5 more
- Kat8: (TS26, RT-PCR) PMID:28609438; (TS20, northern) PMID:17517537; 5 more
- Eif3h: (TS15, western) PMID:34752747
- Eed (embryonic ectoderm development): (TS09, RNA in situ) PMID:11114168; (TS10, RNA in situ) PMID:7768172; 1 more
- Zfp13: (TS17, northern) PMID:2452975; (TS23, northern) PMID:2452975
- Sfrp1: (TS09, RT-PCR) PMID:15880404; (TS11, RT-PCR) PMID:15880404; 9 more
- Cfap52: (TS12, RNA in situ) PMID:22008794
- Osbpl9: (TS10, RT-PCR) PMID:12215260; (TS20, RT-PCR) PMID:12215260
- Setdb2: (TS20, western) PMID:20826732
- Adgrb3: (TS11, RT-PCR) PMID:20637190
- Nsf: (TS20, knock-in reporter) PMID:24194600; (TS17, western) PMID:15979417
- Ube3a (ubiquitin protein ligase E3A): (TS11, RT-PCR) PMID:25300248; (TS15, RT-PCR) PMID:25300248
- Zfp36l1: (TS20, northern) PMID:26952984; (TS10, northern) PMID:26952984; 6 more
- Ehd1: (TS15, western) PMID:26884322; (TS24, western) PMID:26884322; 5 more
- Hmox2 (heme oxygenase 2): (TS26, immunohistochemistry) PMID:37480265; (TS20, immunohistochemistry) PMID:37480265
- Orc2: (TS18, northern) PMID:8808289; (TS10, northern) PMID:8808289; 2 more
- Nr2f1: (TS11, RT-PCR) PMID:10753524; (TS20, knock-in reporter) PMID:24194600; 5 more
- Cd300lf: (TS13, RNA in situ) PMID:18973680; (TS11, RNA in situ) PMID:18973680
- Mknk2: (TS24, RNA in situ) PMID:15226823
- Gclm: (TS24, western) PMID:10966520; (TS11, RT-PCR) PMID:17697936
- Slc1a4 (solute carrier family 1 (glutamate/neutral amino acid transporter), member 4): (TS23, RNA in situ) PMID:21267068
- Mir184: (TS15, RNA in situ) PMID:16369549; (TS17, RNA in situ) PMID:16369549
- Cdk8: (TS19, knock-in reporter) PMID:17620419
- Tspan33: (TS13, RNA in situ) PMID:18973680; (TS11, RNA in situ) PMID:18973680
- Mir124a-1: (TS15, RNA in situ) PMID:16369549; (TS17, RNA in situ) PMID:16369549
- Foxb2: (TS15, RNase protection) PMID:7689224; (TS19, RNase protection) PMID:7689224; 2 more
- Anln: (TS21, RT-PCR) PMID:14720510; (TS25, RT-PCR) PMID:14720510; 1 more
- Dpp7 (dipeptidylpeptidase 7): (TS23, RNA in situ) PMID:21267068
- Dstn: (TS23, western) PMID:15649475; (TS16, western) PMID:15649475; 5 more
- Pepd: (TS23, RT-PCR)
- Pvalb: (TS23, RT-PCR)
- Tspo2: (TS23, RT-PCR) PMID:19729679; (TS18, RT-PCR) PMID:19729679; 2 more
- Cdk7: (TS13, RT-PCR) PMID:22241836
- Qpct: (TS17, RT-PCR) PMID:26447138; (TS13, RT-PCR) PMID:26447138; 4 more
- Prkaa2: (TS20, western) PMID:20399150
- Comp: (TS26, RT-PCR) PMID:11052496
- Adra2a: (TS15, RT-PCR) PMID:12764077
- Mrps30: (TS13, RT-PCR) PMID:32987154; (TS11, RT-PCR) PMID:32987154
- Bola1 (bolA family member 1): (TS20, knock-in reporter) PMID:24194600
- Actl6b: (TS20, western) PMID:12368262
- Igsf1: (TS12, RNA in situ) PMID:22008794
- Cenpt: (TS24, RNA in situ) PMID:15226823
- Slc43a3: (TS20, knock-in reporter) PMID:24194600; (TS20, RNA in situ) PMID:11704567; 5 more
- Plce1: (TS10, northern) PMID:12752375; (TS23, northern) PMID:12752375; 6 more
- Slc17a5: (TS19, immunohistochemistry) PMID:16023578; (TS23, immunohistochemistry) PMID:16023578; 4 more
- Plac1: (TS22, RNA in situ) PMID:24014101; (TS11, RT-PCR) PMID:9811942; 10 more
- Mtmr4: (TS24, RNA in situ) PMID:15226823
- Capn6: (TS20, western) PMID:23935533; (TS17, western) PMID:23935533; 4 more
- Col4a2: (TS15, western) PMID:10995453; (TS17, RT-PCR) PMID:14998921; 1 more
- Pgf: (TS17, RT-PCR) PMID:29925004; (TS18, northern) PMID:9401819
- Adprhl1: (TS14, RT-PCR) PMID:27217161
- Lin28a: (TS17, western) PMID:12798299; (TS15, western) PMID:12798299; 12 more
- Gja4: (TS22, RT-PCR) PMID:22513384
- Dsg1b: (TS25, RT-PCR) PMID:12787123
- Dcpp2 (demilune cell and parotid protein 2): (TS13, RNA in situ) PMID:22008794
- Opcml: (TS20, RNA in situ) PMID:39349721
- Pcbp3: (TS13, RT-PCR) PMID:12466854; (TS15, RT-PCR) PMID:12466854
- Tnfrsf11b: (TS23, northern) PMID:9108485; (TS17, RT-PCR) PMID:9714833; 9 more
- Xaf1: (TS19, RT-PCR) PMID:25456137
- Myo9b: (TS17, RT-PCR) PMID:10580159
- Celsr1: (TS12, RNA in situ) PMID:17937400; (TS12, RNA in situ) PMID:9858697; 5 more
- Cfap57: (TS18, RT-PCR) PMID:21574244; (TS23, RT-PCR) PMID:21574244; 2 more
- Ppib: (TS16, RT-PCR) PMID:10196361; (TS21, RNA in situ) PMID:31141500
- Nup62: (TS15, western) PMID:18539113
- Dcaf13: (TS06, immunohistochemistry) PMID:30111536
- Dr1: (TS15, western) PMID:19103755
- Mia: (TS26, RT-PCR) PMID:11839810; (TS26, western) PMID:11839810
- Mmp8: (TS26, northern) PMID:9727011; (TS25, RT-PCR) PMID:9727011; 1 more
- Dio2: (TS11, RT-PCR) PMID:15831471; (TS24, RNA in situ) PMID:15226823
- Stx2: (TS20, knock-in reporter) PMID:24194600
- Pglyrp3: (TS23, RT-PCR) PMID:15177568
- Prpf8: (TS15, northern) PMID:11275560; (TS25, northern) PMID:11275560; 3 more
- Rxfp2: (TS25, northern) PMID:12217959; (TS18, northern) PMID:12217959; 2 more
- Fgf18: (TS12, RNA in situ) PMID:19539783
- Gsc2: (TS13, RT-PCR) PMID:9598346; (TS13, RT-PCR) PMID:9441739; 17 more
- Ccl9 (C-C motif chemokine ligand 9): (TS23, RT-PCR)
- Rag1: (TS21, RT-PCR) PMID:9058795; (TS10, northern) PMID:9196061; 9 more
- Gm34220: (TS19, RNA in situ) PMID:26658965; (TS21, RT-PCR) PMID:26658965; 17 more
- Rnasel: (TS24, RNA in situ) PMID:15226823
- Aph1a: (TS15, RT-PCR) PMID:15634781
- Reg1: (TS16, RT-PCR) PMID:8863190; (TS14, RT-PCR) PMID:8863190; 1 more
- Thsd4: (TS10, RT-PCR) PMID:19940141; (TS18, RT-PCR) PMID:19940141; 2 more
- Myl1: (TS11, RT-PCR) PMID:11884037; (TS15, RT-PCR) PMID:11884037; 1 more
- Bmp8a: (TS25, RT-PCR) PMID:15342483; (TS23, RT-PCR); 3 more
- Ca1: (TS22, RNA in situ) PMID:17626619
- Nrm: (TS26, RT-PCR) PMID:28600179; (TS09, western) PMID:28600179; 1 more
- Jup: (TS19, western) PMID:8858175; (TS19, northern) PMID:8858175; 2 more
- Mpzl1: (TS25, RT-PCR) PMID:17440960; (TS18, RT-PCR) PMID:17440960; 1 more
- Ccnb1: (TS25, northern) PMID:1280449; (TS19, northern) PMID:1280449; 8 more
- Fbxo41: (TS19, RNA in situ) PMID:26238476
- Gfra1: (TS10, northern) PMID:9452475; (TS25, northern) PMID:9452475; 2 more
- Cldnd1: (TS18, RT-PCR) PMID:21276448; (TS10, RT-PCR) PMID:21276448; 2 more
- Fastkd5: (TS20, knock-in reporter) PMID:24194600
- Rlim: (TS25, RNA in situ) PMID:10431247; (TS10, RNA in situ) PMID:23362347; 3 more
- Gpc1 (glypican 1): (TS24, RNA in situ) PMID:9438425; (TS11, RNA in situ) PMID:17107664
- Inhbb: (TS22, RNase protection) PMID:8838799; (TS17, RT-PCR) PMID:1330789; 10 more
- Elavl2: (TS25, northern) PMID:9763509; (TS23, RT-PCR); 2 more
- Zfp40: (TS20, northern) PMID:8432396; (TS15, northern) PMID:8432396; 5 more
- Ebf4: (TS24, RNA in situ) PMID:15226823
- Ctsk: (TS25, northern) PMID:10234569; (TS23, northern) PMID:10234569; 3 more
- Mrpl19 (mitochondrial ribosomal protein L19): (TS13, RT-PCR) PMID:32987154; (TS11, RT-PCR) PMID:32987154
- Galnt4: (TS20, RNA in situ) PMID:11159923; (TS22, RNA in situ) PMID:11159923; 2 more
- Pde4d: (TS26, RT-PCR) PMID:24220334; (TS20, RT-PCR) PMID:24220334; 2 more
- Elof1: (TS20, knock-in reporter) PMID:24194600; (TS11, knock-in reporter) PMID:31276560; 6 more
- Crk: (TS20, western) PMID:7478571; (TS22, western) PMID:7478571; 2 more
- Ccn6: (TS11, RT-PCR) PMID:20637190
- Slc15a3: (TS23, RNA in situ) PMID:21267068
- Mir130a: (TS19, knock-in reporter) PMID:22570807; (TS09, RT-PCR) PMID:23390484; 2 more
- Ogn: (TS20, knock-in reporter) PMID:24194600
- Ptf1a: (TS21, RT-PCR) PMID:11318877; (TS19, RT-PCR) PMID:11318877; 7 more
- Nxf2: (TS15, RT-PCR) PMID:11566096; (TS11, RT-PCR) PMID:11566096
- Use1: (TS20, RT-PCR) PMID:16939003; (TS17, RNA in situ) PMID:16939003; 5 more
- Pimreg: (TS20, northern) PMID:19383357; (TS17, northern) PMID:19383357; 9 more
- Atcayos (ataxia, cerebellar, Cayman type, opposite strand): (TS12, RT-PCR) PMID:31784461
- Ifitm3: (TS09, RNA in situ) PMID:15937476; (TS23, RT-PCR) PMID:18505827; 8 more
- Lhx6: (TS19, RNase protection) PMID:9570771; (TS15, RNA in situ) PMID:9834185; 6 more
- Pcdhb20: (TS25, RT-PCR) PMID:22415368
- Prdm5: (TS19, RT-PCR) PMID:19050759
- Atxn7l3b (ataxin 7-like 3B): (TS13, RNA in situ) PMID:18973680; (TS24, RNA in situ) PMID:15226823; 1 more
- Ap1s3: (TS11, RNA in situ) PMID:18973680; (TS13, RNA in situ) PMID:18973680
- Cnih2: (TS21, RT-PCR) PMID:10022955; (TS20, knock-in reporter) PMID:24194600; 1 more
- Slc27a3: (TS23, RNA in situ) PMID:21267068
- Rpl23: (TS24, RNA in situ) PMID:15226823; (TS24, northern) PMID:11124519; 1 more
- Ccz1: (TS24, RNA in situ) PMID:15226823
- Pfkfb3: (TS24, immunohistochemistry) PMID:33106477; (TS15, RT-PCR) PMID:19703439
- Ptger4: (TS23, RT-PCR) PMID:14632179; (TS21, RT-PCR) PMID:14632179
- Erbb4: (TS20, western) PMID:15496447; (TS17, western) PMID:7477376; 1 more
- Fcnb: (TS21, RT-PCR) PMID:15950722; (TS23, RT-PCR) PMID:15950722; 1 more
- Ftcd: (TS15, RT-PCR) PMID:12466854; (TS20, RT-PCR) PMID:12466854
- Gfm1: (TS11, RT-PCR) PMID:9811942
- Psmg1: (TS20, RT-PCR) PMID:12466854; (TS15, RT-PCR) PMID:12466854; 8 more
- Pmpcb: (TS09, RT-PCR); (TS11, RT-PCR); 1 more
- Sapcd2: (TS13, RT-PCR) PMID:15567712
- Mitf: (TS16, RNA in situ) PMID:10381505; (TS23, RT-PCR); 4 more
- Pomt1: (TS22, northern) PMID:15383666; (TS20, northern) PMID:15383666; 13 more
- Rnf2: (TS17, RNA in situ) PMID:11060235; (TS17, western) PMID:25463925; 4 more
- Cpm: (TS22, northern) PMID:19200403; (TS22, RT-PCR) PMID:19200403
- Gtf2a1: (TS17, RNA in situ) PMID:25664857
- Racgap1: (TS20, RNA in situ) PMID:11287179; (TS11, RNA in situ) PMID:11287179; 2 more
- Avpr2: (TS19, RNA in situ) PMID:26238476
- Pkp4: (TS20, knock-in reporter) PMID:24194600
- Cask: (TS15, RT-PCR) PMID:23233200; (TS21, RT-PCR) PMID:9787075; 3 more
- Hsd17b7: (TS17, RNA in situ) PMID:12829805
- Nefm: (TS23, northern) PMID:7720210; (TS15, immunohistochemistry) PMID:7903600; 2 more
- Stat5a: (TS23, RT-PCR); (TS21, RT-PCR) PMID:33490088
- Adam11: (TS17, RNA in situ) PMID:12088751; (TS15, RNA in situ) PMID:12088751
- Slitrk2: (TS24, northern) PMID:14550773; (TS17, northern) PMID:14550773; 7 more
- Stk11: (TS16, RNA in situ) PMID:10381580; (TS14, RNA in situ) PMID:10381580; 2 more
- Mtx2: (TS24, RNA in situ) PMID:15226823
- Mpc2 (mitochondrial pyruvate carrier 2): (TS21, RT-PCR) PMID:27176894; (TS21, western) PMID:27176894
- Chst15: (TS13, RNA in situ) PMID:17051481; (TS14, RNA in situ) PMID:17051481
- Ssbp3: (TS20, immunohistochemistry) PMID:26965372; (TS15, immunohistochemistry) PMID:26965372; 2 more
- Duxbl1: (TS23, RT-PCR) PMID:17911620; (TS25, RT-PCR) PMID:17911620; 1 more
- Rn4.5s: (TS09, RNA in situ) PMID:38096826
- Pabpc1: (TS13, RNA in situ) PMID:18973680; (TS11, RNA in situ) PMID:18973680
- Aldh1a2: (TS22, RT-PCR) PMID:24733397; (TS22, RT-PCR) PMID:18093970; 8 more
- Bambi: (TS09, RT-PCR) PMID:11165491; (TS17, RT-PCR) PMID:21549111; 1 more
- Kcnv2: (TS24, RNA in situ) PMID:15226823
- Adrb2: (TS12, RT-PCR) PMID:11448841
- Uchl3: (TS23, northern) PMID:11829485; (TS18, northern) PMID:11829485; 3 more
- Ryk (receptor-like tyrosine kinase): (TS16, northern) PMID:8034026; (TS12, northern) PMID:8034026; 7 more
- Phlda1: (TS10, northern) PMID:10428057; (TS18, northern) PMID:10428057; 2 more
- Cdh5 (cadherin 5): (TS11, immunohistochemistry) PMID:36318802; (TS13, RT-PCR) PMID:26396195; 8 more
- Ncor2 (nuclear receptor co-repressor 2): (TS15, RNA in situ) PMID:20178780; (TS19, RNA in situ) PMID:26238476; 2 more
- Apoa4: (TS15, RT-PCR) PMID:17222401
- Pon2: (TS15, RT-PCR) PMID:18480470; (TS15, RT-PCR) PMID:16341224; 3 more
- Wnt8b: (TS17, RNA in situ) PMID:35831952; (TS13, RT-PCR) PMID:15880404; 2 more
- Emilin1: (TS22, RNA in situ) PMID:12475644; (TS25, northern) PMID:12475644; 6 more
- Mettl21e: (TS23, RNA in situ) PMID:21267068
- Bysl: (TS23, immunohistochemistry) PMID:17055491
- Marcks: (TS13, northern) PMID:8922669; (TS15, northern) PMID:8922669; 4 more
- Emilin2: (TS20, northern) PMID:14996434; (TS26, RT-PCR) PMID:40096611; 5 more
- Specc1l: (TS22, western) PMID:31943082; (TS21, western) PMID:31943082; 1 more
- Derl3: (TS15, RT-PCR) PMID:11422294; (TS19, RT-PCR) PMID:11422294; 5 more
- Arl4a: (TS10, northern) PMID:10980193; (TS18, northern) PMID:10980193; 2 more
- Orc6: (TS09, RT-PCR); (TS11, RT-PCR); 1 more
- Mirlet7a-2: (TS17, RNA in situ) PMID:16369549; (TS15, RNA in situ) PMID:16369549
- Fcna: (TS21, RT-PCR) PMID:15950722; (TS20, RT-PCR) PMID:15950722; 2 more
- Bcl2l11: (TS20, western) PMID:16227588; (TS14, western) PMID:30655546
- Il1b: (TS19, RT-PCR) PMID:29330412; (TS17, RT-PCR) PMID:29330412
- Tpsb2: (TS10, RT-PCR) PMID:14583634; (TS24, northern) PMID:16777228; 16 more
- Arhgap19 (Rho GTPase activating protein 19): (TS15, knock-in reporter) PMID:22045912; (TS14, RT-PCR) PMID:22045912
- Ahctf1: (TS07, RNA in situ) PMID:15507119; (TS06, RNA in situ) PMID:15507119; 1 more
- Dnm3os: (TS19, northern) PMID:15885504; (TS23, RT-PCR) PMID:18985749; 14 more
- C2cd2: (TS15, RNA in situ) PMID:12466855; (TS15, RT-PCR) PMID:12466854; 1 more
- Cyp2e1 (cytochrome P450, family 2, subfamily e, polypeptide 1): (TS25, RT-PCR) PMID:15752708
- Crmp1: (TS21, RT-PCR) PMID:14720510; (TS17, RT-PCR) PMID:14720510; 2 more
- Aldh7a1: (TS11, RT-PCR) PMID:9811942
- Plppr2: (TS24, RNA in situ) PMID:15226823; (TS19, RNA in situ) PMID:26238476
- Eif2s1 (eukaryotic translation initiation factor 2, subunit 1 alpha): (TS14, western) PMID:30655546
- Snrpd2: (TS23, RNA in situ) PMID:21267068
- 2900075N08Rik: (TS13, RNA in situ) PMID:22008794
- Sp3: (TS17, RT-PCR) PMID:41666193
- Lingo4: (TS15, RT-PCR) PMID:18297755; (TS24, RT-PCR) PMID:18297755; 4 more
- Ranbp2: (TS23, RT-PCR) PMID:11353387; (TS09, RT-PCR); 5 more
- Galnt3: (TS22, RNA in situ) PMID:11159923; (TS20, RNA in situ) PMID:11159923; 1 more
- Prpf31: (TS23, RNA in situ) PMID:21267068
- Ctcf: (TS23, RT-PCR); (TS17, RNA in situ) PMID:21288905; 3 more
- Gja6 (gap junction protein, alpha 6): (TS22, RT-PCR) PMID:22513384
- Ido1: (TS11, RT-PCR) PMID:9712583; (TS15, RT-PCR) PMID:9712583
- Nipbl: (TS15, RT-PCR) PMID:37958548
- Reno1: (TS11, RNA in situ) PMID:18973680; (TS15, RNA in situ) PMID:31784461; 1 more
- Fgf15: (TS25, northern) PMID:9310317; (TS18, northern) PMID:9310317; 3 more
- Adgrb1: (TS11, RT-PCR) PMID:20637190
- Ca2: (TS22, RNA in situ) PMID:17626619
- Zfp26 (zinc finger protein 26): (TS22, northern) PMID:3143103; (TS20, northern) PMID:3143103; 6 more
- Ctsj: (TS15, northern) PMID:11829493
- Bmp4 (bone morphogenetic protein 4): (TS20, RNA in situ) PMID:11782400; (TS12, RNA in situ) PMID:18697220; 33 more
- Glrx3: (TS09, RT-PCR); (TS13, RT-PCR); 4 more
- Lsp1: (TS24, northern) PMID:7706408; (TS22, northern) PMID:7706408; 2 more
- Baz2b: (TS19, RNA in situ) PMID:26238476; (TS17, RNA in situ) PMID:26238476
- Kmt5a: (TS15, RNA in situ) PMID:20178780; (TS15, RT-PCR) PMID:20178780
- Mtm1: (TS17, RT-PCR) PMID:18425126; (TS15, RT-PCR) PMID:18425126
- Twist2: (TS20, RNA in situ) PMID:7589808; (TS21, northern) PMID:7589808; 2 more
- Ckmt2: (TS12, RT-PCR) PMID:24587121
- Nrep: (TS13, RNA in situ) PMID:18973680; (TS11, RNA in situ) PMID:18973680
- Hbb-y: (TS19, northern) PMID:10987663; (TS17, RT-PCR) PMID:8649401; 4 more
- Sufu: (TS22, northern) PMID:10531011; (TS20, northern) PMID:16958114; 27 more
- Ccn2: (TS23, northern) PMID:15981023; (TS24, immunohistochemistry) PMID:18481203; 12 more
- Rnaset2b: (TS11, RNA in situ) PMID:18973680; (TS13, RNA in situ) PMID:18973680
- Prkca: (TS17, western) PMID:8922669; (TS23, RT-PCR)
- Ddx19a: (TS23, RNA in situ) PMID:21267068
- Btf3: (TS24, RNA in situ) PMID:15226823
- Mtmr1: (TS17, RT-PCR) PMID:18425126
- Smarcc1: (TS20, western) PMID:16287714; (TS17, western) PMID:11604513; 3 more
- Shmt2: (TS21, western) PMID:29323231
- Wbp11: (TS19, immunohistochemistry) PMID:33276377; (TS11, RT-PCR) PMID:9811942; 4 more
- Ppp4r3a: (TS22, RT-PCR) PMID:17540781
- Cdip1: (TS20, knock-in reporter) PMID:24194600
- Hccs: (TS23, RT-PCR)
- Parpbp: (TS20, knock-in reporter) PMID:24194600
- Lyz2: (TS19, RNA in situ) PMID:10381505
- Ipo11: (TS11, RT-PCR); (TS09, RT-PCR); 5 more
- Fzd3: (TS22, RT-PCR) PMID:21041481; (TS07, RT-PCR) PMID:17576136; 6 more
- Chek2: (TS11, RT-PCR) PMID:22448250; (TS11, western) PMID:22448250
- Id2: (TS18, RT-PCR) PMID:8139914
- Crabp2: (TS21, northern) PMID:8555112; (TS17, RT-PCR) PMID:32494737; 14 more
- Edn3: (TS25, RT-PCR) PMID:10194519; (TS18, RT-PCR) PMID:10194519; 1 more
- Vangl2: (TS14, RNA in situ) PMID:11431695; (TS23, northern) PMID:11431695; 16 more
- Frk (fyn-related kinase): (TS23, RT-PCR); (TS21, northern) PMID:7733928
- Lbh: (TS18, northern) PMID:11336496; (TS25, northern) PMID:11336496; 2 more
- Mirlet7b: (TS15, RNA in situ) PMID:16369549; (TS17, RNA in situ) PMID:16369549
- Ndrg1: (TS15, northern) PMID:10381566; (TS15, northern) PMID:10581191; 13 more
- Cacna1a: (TS20, northern) PMID:9060410; (TS17, northern) PMID:9060410; 2 more
- Dnaaf5: (TS11, RT-PCR) PMID:31107948; (TS09, RT-PCR) PMID:31107948; 2 more
- Msl2: (TS17, RT-PCR) PMID:28609438; (TS26, RT-PCR) PMID:28609438; 1 more
- Pcgf6: (TS17, RNA in situ) PMID:12167161
- Slc7a3: (TS13, RT-PCR) PMID:36528691; (TS21, RNA in situ) PMID:9334265; 2 more
- Rabac1: (TS20, knock-in reporter) PMID:24194600
- Mcm9: (TS24, RNA in situ) PMID:15226823; (TS15, RT-PCR) PMID:21987787; 2 more
- Hsd17b2: (TS10, northern) PMID:9224647; (TS25, northern) PMID:9224647; 2 more
- Ark2c: (TS23, RNA in situ) PMID:21267068
- Dpf1: (TS13, northern) PMID:10602997; (TS20, knock-in reporter) PMID:24194600
- Ddr1: (TS22, western) PMID:8622863; (TS17, RNase protection) PMID:8622863; 6 more
- Pias4: (TS13, RT-PCR) PMID:10854042; (TS15, RT-PCR) PMID:10854042; 6 more
- Atp6v1c2 (ATPase, H+ transporting, lysosomal V1 subunit C2): (TS25, northern) PMID:12527205
- Nos1: (TS23, RT-PCR)
- Ntrk2: (TS17, RT-PCR) PMID:41360765; (TS22, RT-PCR) PMID:41360765; 4 more
- H4c6: (TS20, RT-PCR) PMID:21605641; (TS23, RT-PCR) PMID:21605641; 3 more
- Lclat1: (TS22, RNA in situ) PMID:20503378; (TS15, RNA in situ) PMID:20503378
- Usp7: (TS11, immunohistochemistry) PMID:19946331; (TS13, western) PMID:19946331
- Mir216a: (TS17, RNA in situ) PMID:16369549
- Atp6v1g3: (TS19, RNA in situ) PMID:26238476
- Vdr: (TS24, northern) PMID:9241280; (TS24, western) PMID:9241280
- Rpn1: (TS11, RT-PCR) PMID:9811942; (TS21, RT-PCR) PMID:14720510; 3 more
- Golga5: (TS17, RNA in situ) PMID:28509431; (TS19, western) PMID:28509431; 2 more
- Mapkapk5: (TS18, RNA in situ) PMID:15538386
- Vcl: (TS12, RT-PCR) PMID:19004856; (TS23, RT-PCR); 7 more
- Prop1: (TS22, RT-PCR) PMID:15661635
- Rrp1 (ribosomal RNA processing 1): (TS23, northern) PMID:9192856; (TS26, northern) PMID:9192856; 6 more
- Cacna2d3: (TS20, knock-in reporter) PMID:24194600
- Qrich1: (TS15, immunohistochemistry) PMID:40608935
- Itga7: (TS23, RT-PCR)
- Cdkn2a: (TS13, western) PMID:18206965; (TS20, RT-PCR) PMID:20035012; 5 more
- Cdk1: (TS21, western) PMID:16678773; (TS24, western) PMID:16678773; 1 more
- Dsg2: (TS18, RT-PCR) PMID:12787123; (TS25, RT-PCR) PMID:12787123; 2 more
- Mir128-1: (TS17, RNA in situ) PMID:16369549; (TS15, RNA in situ) PMID:16369549
- Ntaq1 (N-terminal glutamine amidase 1): (TS20, knock-in reporter) PMID:24194600
- Igf1r: (TS21, northern) PMID:9281335; (TS23, northern) PMID:9281335; 8 more
- Mir23a: (TS17, RNA in situ) PMID:16369549
- Camk4: (TS23, RT-PCR)
- Supt6: (TS06, knock-in reporter) PMID:26142281
- Emilin3: (TS24, RT-PCR) PMID:22334695; (TS17, RT-PCR) PMID:22334695; 7 more
- Igf1: (TS11, RT-PCR) PMID:21858045; (TS11, RT-PCR) PMID:1701096; 7 more
- Ecscr: (TS21, RT-PCR) PMID:19416853; (TS23, RT-PCR) PMID:19416853; 3 more
- Tnfaip6: (TS18, RT-PCR) PMID:40096611; (TS26, RT-PCR) PMID:40096611
- Usb1: (TS13, RNA in situ) PMID:42093611; (TS13, RNA in situ); 3 more
- Pax1: (TS25, northern) PMID:2453291; (TS21, RNase protection) PMID:7649395; 24 more
- Ikzf5: (TS20, knock-in reporter) PMID:24194600
- Washc1: (TS15, western) PMID:23974797; (TS19, western) PMID:23974797; 9 more
- Gpx8: (TS11, RNA in situ) PMID:18973680; (TS13, RNA in situ) PMID:18973680
- Ctnnb1: (TS09, immunohistochemistry) PMID:15496516; (TS09, immunohistochemistry) PMID:14668413; 27 more
- Nek6: (TS17, northern) PMID:10964517; (TS22, northern) PMID:10964517; 3 more
- Pank3: (TS24, RNA in situ) PMID:15226823
- Kifc1: (TS22, northern) PMID:9115736; (TS16, RT-PCR) PMID:15112104; 1 more
- Scg5: (TS13, RNA in situ) PMID:18973680; (TS11, RNA in situ) PMID:18973680
- Cd248: (TS20, RT-PCR) PMID:11489895; (TS26, RT-PCR) PMID:11489895; 2 more
- Lfng (LFNG O-fucosylpeptide 3-beta-N-acetylglucosaminyltransferase): (TS13, RNA in situ) PMID:22554696; (TS15, RT-PCR) PMID:16061358; 1 more
- Mfn2: (TS17, western) PMID:12527753
- Tmx2: (TS13, RT-PCR); (TS20, knock-in reporter) PMID:24194600; 2 more
- Zyx: (TS13, RNA in situ) PMID:22008794
- Mrps17: (TS11, RT-PCR) PMID:32987154; (TS13, RT-PCR) PMID:32987154
- Fas: (TS12, RT-PCR) PMID:26334721; (TS23, RT-PCR)
- Itga3: (TS21, RT-PCR) PMID:10079228; (TS23, RT-PCR)
- Etl4: (TS17, northern) PMID:16204209; (TS25, northern) PMID:26678520; 9 more
- Cd4: (TS23, RT-PCR)
- Bcap31: (TS23, RNA in situ) PMID:21267068
- Mcm4: (TS23, RNA in situ) PMID:21267068
- Epha4 (Eph receptor A4): (TS23, northern) PMID:1281307; (TS15, northern) PMID:1281307; 1 more
- Exosc10: (TS09, RT-PCR) PMID:37940010; (TS11, RT-PCR) PMID:37940010; 1 more
- Osbpl6: (TS10, RT-PCR) PMID:12215260; (TS20, RT-PCR) PMID:12215260
- Kcnq1ot1: (TS15, RT-PCR) PMID:15516932; (TS17, RT-PCR) PMID:17245608; 1 more
- Card10: (TS23, RNA in situ) PMID:21267068
- Chic1: (TS25, northern) PMID:9321471; (TS23, northern) PMID:9321471; 2 more
- Npc1: (TS18, northern) PMID:9211850; (TS10, northern) PMID:9211850; 2 more
- Mrpl41: (TS13, RT-PCR) PMID:32987154; (TS11, RT-PCR) PMID:32987154
- Evx2: (TS20, northern) PMID:1349539
- Dnajc28: (TS20, knock-in reporter) PMID:24194600
- Edn2: (TS20, knock-in reporter) PMID:24194600; (TS17, RT-PCR) PMID:10708518; 10 more
- Ccnk: (TS09, knock-in reporter) PMID:22012619; (TS24, RNA in situ) PMID:15226823; 2 more
- Tfcp2 (transcription factor CP2): (TS15, RNA in situ) PMID:8157699; (TS20, RNA in situ) PMID:8157699
- Dstyk (dual serine/threonine and tyrosine protein kinase): (TS06, northern) PMID:17123648; (TS09, northern) PMID:17123648; 13 more
- Atp6v0d2: (TS10, RT-PCR) PMID:12963731; (TS23, RT-PCR) PMID:12963731; 1 more
- Ntrk3: (TS11, RNase protection) PMID:8223273; (TS15, RNase protection) PMID:8223273; 1 more
- Vasn: (TS17, northern) PMID:15247411; (TS21, northern) PMID:15247411; 1 more
- Adipoq (adiponectin, C1Q and collagen domain containing): (TS25, northern) PMID:11162643; (TS21, RT-PCR) PMID:19047629
- Sel1l3 (sel-1 suppressor of lin-12-like 3 (C. elegans)): (TS12, RNA in situ) PMID:22008794; (TS11, RNA in situ) PMID:22008794; 1 more
- Cdc7: (TS14, RT-PCR) PMID:33230114; (TS23, northern) PMID:9722556; 4 more
- Hipk2: (TS23, northern) PMID:11798164; (TS25, northern) PMID:11798164; 2 more
- Tox4: (TS20, knock-in reporter) PMID:24194600
- Mapk10: (TS18, northern) PMID:10230788; (TS25, northern) PMID:10230788; 3 more
- Ptpn2 (protein tyrosine phosphatase, non-receptor type 2): (TS16, northern) PMID:1731319; (TS19, northern) PMID:1731319; 1 more
- Rspo3: (TS18, RT-PCR) PMID:17035101; (TS19, RNA in situ) PMID:26238476; 6 more
- Dync1i2: (TS25, RT-PCR) PMID:20657784; (TS20, northern) PMID:10049579
- Tff3: (TS20, RT-PCR) PMID:12466854; (TS15, RT-PCR) PMID:12466854; 3 more
- Lama5: (TS16, RT-PCR) PMID:23472759
- Ephb3: (TS20, northern) PMID:7478528; (TS23, northern) PMID:7478528; 12 more
- Snip1: (TS23, RNA in situ) PMID:21267068
- Txnrd3: (TS11, RT-PCR) PMID:17697936
- Cldn11: (TS19, RNA in situ) PMID:26238476
- Onecut1: (TS15, RNA in situ) PMID:17609113
- Fzd8: (TS11, RT-PCR) PMID:17576136; (TS22, RT-PCR) PMID:21041481; 6 more
- Il4: (TS17, RT-PCR) PMID:8626013; (TS13, RT-PCR) PMID:8626013; 1 more
- Stag1: (TS25, immunohistochemistry) PMID:22415368
- Plagl2: (TS11, RNA in situ) PMID:18973680; (TS22, RT-PCR) PMID:15585652
- Zranb1: (TS24, RNA in situ) PMID:15226823
- Adamts9: (TS11, RNA in situ) PMID:15939373; (TS11, RT-PCR) PMID:20637190; 1 more
- Ankrd26: (TS25, northern) PMID:18162531; (TS23, northern) PMID:18162531; 2 more
- Clcc1 (chloride channel CLIC-like 1): (TS20, knock-in reporter) PMID:24194600
- Ndel1: (TS13, RNA in situ) PMID:18973680; (TS11, RNA in situ) PMID:18973680; 1 more
- Ren2 (renin 2 tandem duplication of Ren1): (TS23, northern) PMID:2172970
- Cyp8b1: (TS23, RT-PCR) PMID:12745259; (TS18, RT-PCR) PMID:12745259; 1 more
- Rars1: (TS23, RNA in situ) PMID:21267068
- Prkcz (protein kinase C, zeta): (TS13, RT-PCR) PMID:16931174; (TS11, RNA in situ) PMID:16931174; 15 more
- Ptpn13: (TS21, northern) PMID:7832766; (TS15, RNA in situ) PMID:8749712
- Tarbp2: (TS17, knock-in reporter) PMID:29467169; (TS20, knock-in reporter) PMID:29467169; 4 more
- E2f4: (TS21, western) PMID:10853823; (TS19, western) PMID:10853823; 6 more
- Rpl24: (TS26, western) PMID:19273598; (TS19, northern) PMID:19273598; 4 more
- Hnrnpdl: (TS11, RT-PCR) PMID:9811942
- Zfp36: (TS15, northern) PMID:26952984; (TS17, northern) PMID:26952984; 6 more
- Cerk: (TS25, northern) PMID:11956206; (TS18, northern) PMID:11956206; 2 more
- Tnnc1: (TS17, RT-PCR) PMID:16124007; (TS20, RT-PCR) PMID:16124007; 3 more
- Mapk7: (TS15, RNA in situ) PMID:12221099; (TS14, western) PMID:12221099; 7 more
- Rmc1: (TS25, northern) PMID:9211850; (TS23, northern) PMID:9211850; 2 more
- Ryr2: (TS14, RT-PCR) PMID:27217161; (TS24, RT-PCR) PMID:15777620; 7 more
- Bmpr1a: (TS10, RT-PCR) PMID:9303341; (TS13, RNA in situ) PMID:19393343; 6 more
- Adcyap1r1: (TS20, knock-in reporter) PMID:24194600; (TS17, northern) PMID:9689127
- Dbr1: (TS09, RT-PCR); (TS13, RT-PCR); 1 more
- Olr1: (TS11, RT-PCR) PMID:22001547; (TS26, RT-PCR) PMID:22001547; 5 more
- Slc22a26: (TS10, RT-PCR) PMID:19417012; (TS23, RT-PCR) PMID:19417012; 2 more
- Smarcd1: (TS24, RNA in situ) PMID:15226823
- Prkd1: (TS17, RNA in situ) PMID:16377259; (TS23, RT-PCR); 5 more
- Ptn: (TS24, immunohistochemistry) PMID:7867507; (TS20, RT-PCR) PMID:19833155; 5 more
- Lgr4: (TS25, northern) PMID:11401528; (TS10, northern) PMID:11401528; 2 more
- Mars2: (TS20, knock-in reporter) PMID:24194600
- Sumo2: (TS15, RNA in situ) PMID:21931855; (TS15, RNA in situ) PMID:24891386; 8 more
- Tom1: (TS25, RNA in situ) PMID:10329004
- Gjb5: (TS10, RT-PCR) PMID:30026265
- Hnrnpc: (TS11, RT-PCR) PMID:9811942
- Col11a2: (TS25, northern) PMID:10722718; (TS16, RT-PCR) PMID:15112104; 2 more
- Zeb2: (TS13, northern) PMID:16598713; (TS15, northern) PMID:16598713; 18 more
- Abcf1: (TS11, RT-PCR) PMID:9811942; (TS13, knock-in reporter) PMID:28542262; 2 more
- Terc: (TS20, northern) PMID:10583505; (TS22, northern) PMID:10583505
- Gigyf1 (GRB10 interacting GYF protein 1): (TS22, western) PMID:19744960
- Myt1: (TS15, RT-PCR) PMID:18003640; (TS15, RNA in situ) PMID:12351189
- Hoatz: (TS12, RNA in situ) PMID:22008794
- Anxa5: (TS23, RT-PCR); (TS21, knock-in reporter) PMID:11731255; 3 more
- Grem2: (TS19, northern) PMID:9639362
- Aasdhppt: (TS11, RT-PCR); (TS09, RT-PCR); 1 more
- Ift38: (TS15, knock-in reporter) PMID:23351563; (TS15, western) PMID:23351563; 3 more
- Pcna: (TS20, northern) PMID:10891596; (TS19, western) PMID:17082189; 9 more
- Napsa: (TS11, RT-PCR) PMID:21858045
- Ndufs2: (TS23, RNA in situ) PMID:21267068
- Bcat1: (TS21, northern) PMID:1340466; (TS14, northern) PMID:1340466; 2 more
- Zfp536: (TS20, knock-in reporter) PMID:24194600
- Epb41: (TS20, knock-in reporter) PMID:24194600
- Lzts1: (TS20, RNA in situ) PMID:21949185; (TS19, RNA in situ) PMID:21949185
- Steap3: (TS20, knock-in reporter) PMID:24194600
- Rprd1b: (TS19, western) PMID:22264791; (TS16, RT-PCR) PMID:22264791; 22 more
- Tcl1: (TS23, RT-PCR) PMID:9285687; (TS11, RT-PCR) PMID:9285687; 5 more
- Osbpl5 (oxysterol binding protein-like 5): (TS20, RT-PCR) PMID:12215260; (TS17, RT-PCR) PMID:17245608; 4 more
- Hdac3: (TS19, western) PMID:12032080; (TS19, western) PMID:20979029; 7 more
- Id1: (TS21, RNA in situ) PMID:8405673; (TS23, RT-PCR) PMID:8139914; 9 more
- Tgs1: (TS17, RT-PCR) PMID:22982455; (TS17, western) PMID:22982455; 10 more
- Myo9a: (TS25, northern) PMID:10409426; (TS10, northern) PMID:10409426; 2 more
